Transcription factor: CXXC4 (CXXC finger protein 4)
Species: Homo sapiens
Database: ChEA3 tissue library, all tissues
Content: genes co-expressed with the factor in samples of this tissue

Co-expressed genes (300):
MIA2 HYDIN2 PPY2P NFE2L3P1 UCN3 TTC8 PPY PPP1R9A ANKRD42 RPL12P20 NOSTRIN TTC23 PAK3 ZNHIT6 BEX1 CRY1 ARX CPE NANOGP2 NKX2-2 FXYD2 SCG5 COQ6 UNC80 CHGB
MINDY4 MAGI2 MED20 CA5B MED28P1 SLC18A2 FZD3 IRX2 PLCXD3 HSD3BP5 ABI2 SDHAF4 SCG3 SMIM14 KCNMB2 CNTN4 SLC25A34 RP11-33B1.1 RUFY3 HSD17B7 GAD2 KCNT2 TMEM14A RAB3C STMN2
MAP2 CHST14 CADPS MAP3K13 SCG2 TTC3 NEUROD1 RP11-553D4.2 BEX2 RTN4 NPAS4 MRPL42 FBXO38 ZDHHC2 MORN3 CPLANE1 RAB3B CSRNP3 SEC11C CCDC198 ANKFY1 BEX5 DDC CADM1 GSTA4
KCNH6 PCDHA9 SCN3A ANKLE1 MRLN ELAVL4 SELENOK TUBA1A COX7A2 SCGN TTR CEP126 BBIP1 SEZ6L RIMS2 RIMBP2 MAPK10 NCAM1 SLC30A8 PBX1 TMSB15A SERPINA10 ZC2HC1A DNAJC24 MEIS2
DYNLT2B RAB33B AHI1 MORN4 DDX25 GPRASP1 WNT4 DNAJC12 DPYSL2 ZNF8 ERO1B PKIB GNE SRP14 RP11-566K19.12 OPRD1 SPATA6L ICA1L ZNF462 PTEN RP11-45M22.4 GPATCH2 RIC3 IFT81 STOX2
CELF4 NREP XKR4 LIN7C SLC29A4 BEX4 QPCT RNFT2 CACNA1D ZNF382 MYEF2 MORF4L1 ZBTB20 ENPP5 FAM229B MSANTD3-TMEFF1 SPAG16 ADCYAP1 ATP6V1G1 RP3-403A15.5 SERTM1 EPM2AIP1 ODAD2P1 AKR1A1 MGAT4C
GRIA2 DAND5 RPS15AP6 PRXL2C TOX3 BLCAP FOXA2 RFX6 TM2D3 ZDHHC21 SLC2A13 PCSK2 WSB1 RFX3 SRGAP3 LRRC36 FGF14 BEX3 RIN2 RP11-339B9.1 STMN1 DAAM1 TUSC3 SOCS6 LLNLF-187D8.1
ST18 FXYD6-FXYD2 SSR4 SCAPER FAXC AL354828.2 PLCH1 GTF2IRD2 KIF21A CRMP1 DACH1 TMEM213 NRXN1 TUBB2B SLC4A8 BCLAF3 NOL4 NAA20 ARL3 TSPYL1 CLASP2 ZNF397 NOVA1 ZNF432 KIF3A
ATP1A4 TM4SF4 LINC02210 CEP41 TMED4 AKAP9 PCDHA10 PCDH17 TMEM169 SKIDA1 AC008565.1 NCMAP ZNF626 FAT3 SOBP FRRS1L CTNNA2 RPAIN RP11-551L14.4 TM2D1 EPHB2 INS MOB1B HMGB3P7 CEP15
FSD1L KLF2P2 WNK3 ZFHX4 GAP43 PHKG1 SVBP DPP6 PDS5B LCLAT1 PCMTD1 ABCC8 KCNK3 HERC2P5 DNAJC18 ZNF785 RPL26P30 NIM1K WDR17 HMGCR PLCXD2 C18orf32 PTCH1 GABARAPL2 AC012454.4
MAGED4B SLC16A12 CNTN1 INPP5F CD200 SCOC SYT14 GABARAP SKP1 DISP2 TRAPPC2 ZKSCAN1 SNTG1 GMNC PTPRN2 HERC2P8 EGR1 GALNT8 FIGN SMIM22 DUSP19 PCSK1 RP11-1023L17.1 ANO5 CRYBB2P1
FBXO21 ZBTB8B CDKL3 TMSB10 SYNE4 CNBD2 MATCAP2 SYT17 DPYSL5 CCDC90B RP11-15G8.1 NCALD RALGPS1 RP11-231P20.2 EFNA5 DPM3 ISL1 CA5A LSAMP IPO5P1 ABCC9 PRLHR PARM1 ZFP14 MCF2L2
